# tongue epithelium

Organism: Homo sapiens
Source: Harmonizome dataset TISSUES Text-mining Tissue Protein Expression Evidence Scores
Set type: tissue
Association: protein-tissue associations from automated text-mining of biomedical literature
Measurement: association by text-mining

Genes (245):
GNAT3, PLCB2, TRPM5, PKD1L3, TAS1R2, PKD2L1, FFAR4, TAS1R3, TAS2R38, NTF4, CA6, BDNF, CALHM1, TAC1, P2RX2, TMEM44, TAS1R1, SHH, TAS2R30, CALCA, CALHM3, GRM4, ASCL1, P2RX3, MCTP1,
ENTPD2, CALHM2, TRPV1, ENO2, NTF3, TAS2R14, SCARB2, FFAR1, CD36, KCNK16, PANX1, KRT14, VAMP2, SCARB1, ALKBH1, CAP2, LCN1, CALB1, KRT8, DST, PTCH1, SYNGR1, GRM1, TCHH, TAS2R16,
CALB2, ANO7, CCK, NPS, NRCAM, UBQLN3, DSP, GAD1, SIX1, GNA14, CLCN4, CAP1, GRIK4, KRT13, JAG2, NPY, NCAM1, KRT20, RIC8B, MBOAT4, ANKK1, KRT33A, STC1, GAL, HMCN1,
KRT18, ASIC1, HES6, ITPKC, FLG, FXYD6, ADCY8, RIC8A, KRT15, SYNGR2, KCNK1, GOPC, VIP, SCEL, BATF2, POU3F1, DBH, SPRR2A, SIX4, SNAP25, GRM2, TRPM8, KCNK5, SLC18A3, TRPM4,
GDF5, SNAP23, LEPR, TPH1, NTRK2, ARTN, DNAH8, PAX9, LPAR5, ABCC9, MT4, SLC17A8, SEMA3F, PTDSS2, SPRR3, GNAI3, DEFB1, NKX2-3, SLC2A14, DSC3, NGF, MTUS1, HOXC13, NGFR, KCNK3,
TH, KRT2, SCNN1D, TRPA1, ITGB8, VSNL1, GDNF, ABRA, SEMA3A, ITGB6, AQP10, AK6, GNAI2, TGFBR2, NCK1, PCBP1, FOXRED1, ITGB7, WNT10B, UBC, GPRC6A, CA2, GCG, PANX3, RPS27A,
PLCB4, SLC6A11, GRK5, SLC29A1, CCND1, MBTPS2, SPRR1B, HCN4, OGFR, SV2B, CCKAR, ADCY2, KCNK18, SYT1, NKX2-2, SCN9A, PYY, LCMT2, UBB, CLDN8, KCNB2, DSG1, GPR4, GRM3, MVD,
GAP43, GRIK1, GRP, ITGB4, PANX2, STIM1, CENPF, ELP1, DDC, PROX1, CASR, PON3, ADORA2B, CLDN6, EMP2, ALPG, ALPL, ALPP, STATH, SYP, SCGN, FRY, BMP4, SYN2, SLC25A18,
IL10RA, GNAQ, ACTN2, ESPN, CNTN6, NEFH, BCHE, NPW, CHGA, GRM8, TRPV4, CA3, TP53, PCNA, KRT81, GRIA4, CALM3, CALM2, CALM1, PAX1, PHOX2A, BMP7, REV3L, PTN, KCNQ1,
BPIFA1, CNTFR, ASIC2, SOX2, SST, SYN3, CCNB2, REEP5, METTL13, TRPV3, ATP2A3, SPRY2, GRIA1, PVALB, SCNN1B, RHOA, GFRA1, NTS, KRT7, OR10A4
